integrin activation
Homo sapiens, Harmonizome dataset GO Biological Process Annotations 2025

The aggregation, arrangement and bonding together of an integrin, a heterodimeric adhesion receptor formed by the non-covalent association of particular alpha and beta subunits, that lead to the increased affinity of the integrin for its extracellular ligands. (Gene Ontology, GO_0033622)

Link: http://amigo.geneontology.org/amigo/term/GO:0033622
Set type: biological process
Association: gene-biological process associations from curated gene annotations
Measurement: association by literature curation

Genes (9):
- MZB1 (marginal zone B and B1 cell specific protein)
- ITGB1BP1 (integrin subunit beta 1 binding protein 1)
- COL16A1 (collagen type XVI alpha 1 chain)
- KRIT1 (KRIT1 ankyrin repeat containing)
- CXCL12 (C-X-C motif chemokine ligand 12)
- FERMT3 (FERM domain containing kindlin 3)
- FN1 (fibronectin 1)
- FERMT2 (FERM domain containing kindlin 2)
- CX3CL1 (C-X3-C motif chemokine ligand 1)
